Organism: Homo sapiens
Source: Enrichr library lncHUB lncRNA Co-Expression
Set type: genes whose expression correlates most with the named gene across public RNA-seq samples
Resource: https://amp.pharm.mssm.edu/lnchub/

Genes (100):
RSKR, NPIPB6, SPDYE21, C16orf54, MPHOSPH9, RGS18, TAS2R31, ZNF70, SPDYE16, BAZ2B, TYW5, TMPPE, LRRC37A, AGO3, GAPT, TSSK4, GCNT7, RPA4, SLFNL1, TNRC6B, BTBD18, TAS2R43, TAS2R20, PHIP, FAM186B,
SPDYE2B, ANKRD36B, DNAH1, ZNF808, NPIPB9, HELZ, ARL17B, HSH2D, CCDC200, EBLN2, TAS2R13, FLT3, ARID1B, OGT, MGA, IRAK3, TUT4, ZNF460, SPDYE8, ATP8B4, RPAP2, ANKRD36, SPDYE1, SPDYE5, ATAD5,
TEC, IGSF10, RBM26, SPDYE9, RC3H1, NKTR, ZNF660, INO80D, ADGRE2, ZNF852, KMT2D, CNTRL, CCNL1, AGO4, SPDYE6, ATAD2B, ZNF445, MIS18BP1, NPIPB5, NFE2, ATP6V0A2, SPN, GAB3, NPIPB8, TAS2R41,
SMG1, OCLM, ATG16L2, SUMO4, ARL17A, SLC60A2, ZNF124, C11orf21, SPDYE2, LRRC37A2, ZNF81, NUTM2G, POU2F1, TAS2R50, USP15, WDFY2, TAS2R30, TET2, ARRDC5, ANKRD61, ZNF207, TAS2R19, TEX52, TAS2R46, HELB

Gene set: IGF2BP2-AS1
